Organism: Homo sapiens
Source: ChEA3 tissue library, heart
Content: genes co-expressed with the factor in samples of this tissue

Co-expressed genes (300):
NPPA, SBK3, PCSK1N, CHRNE, DKK3, CHGB, SBK2, DHRS7C, STAT4, NMNAT2, JAML, KCNA5, SGSM1, MLPH, NPPB, ASPG, C17orf107, HLA-DRB1, HLA-DRB5, KCNK3, PRR32, CCN5, PAM, TYROBP, CES4A,
ARHGAP30, COLQ, GRIN2C, PRLH, UBXN10, MTND5P32, CHRDL1, TCEAL2, PNPLA7, PARVG, FAM216B, DSC1, DPT, ECRG4, DPEP2, SCN1B, HLA-DPB1, CTSF, HLA-DPA1, POLM, ABCC8, NCF2, DHRS12, NMNAT3, FOLR2,
PLA2G12B, ZNF76, MYO1F, REEP2, EPHX2, MAEL, SPTBN4, BPIFB4, AMPH, KAT5, CCL14, FGD3, ZFYVE21, MYBPHL, HMCES, KCNK1, RNF130, TBX5, DGLUCY, DDX24, RILPL1, CYS1, ACBD4, BEGAIN, CCDC159,
GFAP, TBC1D10C, SPI1, SLC49A3, HLA-DRA, CES1, RP11-486O13.5, CXCR2, HIP1R, MGP, NTN1, KCNMB2, HCK, RAB33A, AIF1, TSPYL2, SYNDIG1, RASGRP4, IL11RA, CTNNBL1, CD81, TREM2, C3AR1, ARHGAP9, PRKAG2,
SNHG28, CIDEA, GSG1L, IGKV1-12, CSF1R, ZMYND15, HCST, VDAC3, FCN1, PNPLA4, CD3E, TNK2, RHCG, MTMR14, DHRS11, HLA-DMA, HLA-DMB, ACHE, AIFM1, TMEM176B, VSNL1, TRAF1, RP11-644F5.15, STRADA, CAMK2B,
MOB3C, IFT122, DPH7, BOLA3, ULK3, IGHV4-31, BAG1, SGK2, THYN1, PDK2, HSPA2, GSTM5, SLC29A2, SRPK3, CPQ, CD247, OR10P1, MTIF3, COX7A1, SPMIP6, SAT2, TNNT2, MT-ATP8, SEMA4D, P4HTM,
FAM149A, SPAG7, MRPL53, ANGPTL5, ZCWPW1, SLC25A3, RPS4XP7, UQCRC1, ECHDC2, MPP1, GSTM2, SHLD1, PILRB, POLR3GL, FAH, HYI, UBE2M, LRRC23, CD300LB, SEC31B, HJV, ETFB, UFSP2, RP11-793H13.10, IL18RAP,
REM1, TAFAZZIN, ACTN2, TBC1D8, S100A9, HNRNPA1P70, NCKIPSD, CD1C, ZNF276, SETD3, MTCYBP23, MYOC, RASAL3, PMVK, LY86, GPX4, PSME1, DNER, ILKAP, ANGPTL7, DAPK2, LHPP, PKIG, TNFSF12, RP11-343C2.11,
CD14, ABTB2, PTN, CCDC69, AZIN2, PYCR2, EIF1, HSF4, SLC4A3, MYO1G, FBLN1, PARP6, NUBP1, FAXDC2, IL2RB, TRIM45, ZNF34, ACOX2, FABP4, DCAF6, SLC25A12, CCDC61, PRDX5, LCN12, HP,
PAF1, CLDN18, ACAP3, GNB3, ATP1B4, BECN1, GFRA3, ENGASE, NFYC, VMO1, GAB3, TRIP10, ACADVL, STX4, LCNL1, PILRA, CD74, KIF19, BLVRA, RGL3, TSNARE1, ZSCAN18, VAV1, PLA2G5, DMAP1,
HHATL, RP11-327P2.7, URGCP, PRMT2, GALM, CRIP2, PRELP, INO80E, INPP1, SLC15A3, GET3, TRIM63, MYO15B, COX7A2, PSEN2, MAP7D1, NPM2, CRACDL, FAM81B, GSN, ASAH1, NES, FCSK, CD4, ETFDH,
CNTN2, SGF29, UQCR10, SEPTIN4, PLA2G4B, IL34, CP, HDDC2, MCF2, F10, SOD3, CTF1, DHRS9, FMOD, RP11-326A19.5, SLC25A33, LMAN1L, SLC29A1, SKAP1, LRPAP1, CATSPER3, C8G, PDE2A, TSPOAP1, RTF2

Transcription factor: ZNF385B (zinc finger protein 385B)
